# JUN kinase kinase kinase activity

Organism: Xenopus tropicalis
Source: Gene Ontology annotations
Aspect: molecular function
Evidence codes: IBA biological aspect of ancestor

Catalysis of the reaction: JNKK + ATP = JNKK phosphate + ADP. This reaction is the phosphorylation and activation of JUN kinase kinases (JNKKs).

Genes annotated directly: enables, IBA (9):
LOC100490663, LOC100497374, map3k10, map3k9, ripk2, ripk3, ripk3l, ripk3l.2, srgap3

Identifier: GO:0004706
Synonyms: JNKKK
Parent terms: is a MAP kinase kinase kinase activity
